chromosome, centromeric core domain
Gallus gallus, Gene Ontology annotations

The innermost portion of the centromeric region of a chromosome, encompassing the core region of a chromosome centromere and the proteins that bind to it.

Identifier: GO:0034506
Synonyms: chromosome, centromeric core region
Parent terms: is a chromosomal region; part of chromosome, centromeric region
Child terms with annotated genes: CENP-A containing chromatin (1)
Aspect: cellular component
Evidence codes: IEA electronic annotation

Genes annotated directly (1):
- RCC2 (regulator of chromosome condensation 2): located in, IEA

Further genes annotated to more specific terms (1):
CENPA
